Organism: Homo sapiens
Source: CellMarker 2.0
Tissue: Skin
Condition: Melanoma

Marker genes (4):
- CCR7 (C-C motif chemokine receptor 7): experiment (PMID 34001664)
- LEF1 (lymphoid enhancer binding factor 1): experiment (PMID 34001664)
- SELL (selectin L): experiment (PMID 34001664)
- TCF7 (transcription factor 7): experiment (PMID 34001664)

Cell type: Memory T(Tm) cell, Skin, Melanoma
Papers: Detection of differentially abundant cell subpopulations in scRNA-seq data. Proceedings of the National Academy of Sciences of the United States of America 2021 (PMID 34001664)
